microRNA set: Tight junction
Species: Rattus norvegicus
Database: miEAA, KEGG mature

microRNAs (15):
- rno-miR-1-3p
- rno-miR-124-3p
- rno-miR-133a-5p
- rno-miR-133b-5p
- rno-miR-141-3p
- rno-miR-16-5p
- rno-miR-17-5p
- rno-miR-21-5p
- rno-miR-26b-5p
- rno-miR-29b-3p
- rno-miR-322-5p
- rno-miR-338-3p
- rno-miR-34a-5p
- rno-miR-350
- rno-miR-378a-3p
